SMAD1 (SMAD family member 1)
Homo sapiens, ChEA3 tissue library, lung

Content: genes co-expressed with the factor in samples of this tissue

Co-expressed genes (300):
PPP1R2P1 ABHD16A CD99P1 OR2C3 RP11-206L10.8 RP11-157L3.6 RP11-553K23.2 PKD1L3 AC090958.5 RSU1P3 ALG1L2 ERMAP ACKR5 TSSK1B RP11-322E11.6 ACSM5P1 BP-2171C21.2 RP11-403I13.9 DPYS BMS1P7 ENPP7P5 RP11-346M5.1 CCDC196 RP11-50E11.2 HCG27
OR8T1P CTC-312O10.2 AL365273.1 AC005779.2 FAM74A3 PIK3R6 RP5-937E21.8 GPR79P KRT18P60 RP11-84A14.6 RP5-1173I20.1 RP13-228J13.10 RP11-506K19.1 REG3G GOLGA8M RP11-690I21.3 RP11-131M6.1 BCRP1 LINC02881 CLDN34 OR5E1P RP11-741G21.1 RP11-481L19.2 RP11-481L19.3 XX-FW81066F1.2
DEFB109B OR2A1 CYP4A26P RP13-210D15.4 OR2A42 RP11-586K12.13 CTD-2285G11.1 RP11-402G3.5 TRIM26BP OR52V1P OR5BA1P RP1-172H20.4 AC131097.4 OR5BK1P OR6U2P AC007283.4 GRIFIN OR10AB1P HCG22 BMS1P21 AC108938.5 GPAA1P1 RP11-848G14.2 AC009120.3 AC007272.3
RNASE3 RP11-100G15.12 RP13-33H18.1 AC004381.8 RP11-266K4.1 RP11-672F9.1 LGALS9DP CTD-2313N18.7 SEC22B RP11-166N6.3 CTC-250P20.2 PDE4DIPP4 OR52H2P ANKRD62P1 NIPA2P1 PTP4A1P6 RP11-182J1.14 RP11-508N22.9 FAM25BP MED28P8 MRPL35P3 OR5BT1P CCL27 RP11-303G3.6 RP11-727A23.8
SPATA20P1 BMS1P3 SIGLEC22P HMGN2P38 IGHE RP11-403I13.4 SPINK7 PLGLA AGAP13P FXYD6-FXYD2 RP11-184J23.2 RP11-15B24.3 RP11-1281K21.2 LAP3 RP11-613H2.1 GPR146 AC073464.7 AC055876.1 RP11-495P10.10 RP11-346J10.2 RPL23AP34 RP11-134E15.1 OR56B4 MYH7 RP4-803A2.2
RP11-368M16.7 CYP2G1P OOSP1 CSPG4P5 FAM187B2P AC073135.8 CICP6 C14orf180 OR7E101P FAM25A RP13-210D15.9 FAM238A RP11-113C12.4 PGBD4P3 AP005242.1 RP11-248C1.3 RP11-403P17.5 RP3-511B24.5 MYOT HMGN2P28 RP11-322N21.2 KRT8P47 AQP2 IFITM4P DPPA2P4
RP11-1280N14.3 AC007875.2 COX7BP2 RP11-244K5.6 PDZK1P1 AC010642.2 AC130709.1 GLYATL1 OR6E1P RP11-477J21.2 ETDB GS1-124K5.8 PFN1P4 RP11-644F5.15 RP11-106M3.2 YTHDF3 RP11-645C24.4 AL450992.6 RP13-644M16.4 PLGLB2 STON1-GTF2A1L ENPP7P7 MEF2C CTD-2547E10.6 ZNF705A
CLEC19A NUP210P3 UGT2B17 RHOXF1P1 ANKRD18CP RNF186 RNASE2 RP11-382B18.5 PPP1R2P4 AC090774.2 RP4-665N4.4 VENTXP6 RP11-123K3.4 ANKRD20A17P RP11-231C14.6 RP11-404P21.9 RP11-369J21.13 RP11-192N10.2 XXBAC-BPG32J3.20 LY6L TUBA3E RP11-1305N21.3 ENPP7P4 RP11-343C2.7 UGT2B10
AMD1P1 SMIM10L2B RP11-605P22.1 CTD-2649C14.1 GLUD1P6 AC007389.1 AC093063.2 RP11-274B21.13 SEPTIN14P19 AC005041.11 NPPA C5orf67 HSD3BP5 ADAM21 TEX21P RP11-343C2.9 RP11-23J9.7 FAM151A RPS21P4 NUTF2P3 RP11-402G3.3 RP11-986G18.3 PCBP2P1 RP11-686G8.1 RP11-702H23.2
CLCP1 CR848007.2 AC018804.6 RP11-360D2.1 RPS4XP16 RP11-433C9.3 KIAA0040 PFN1P6 AC018735.1 IMPA1P1 ENDOU CADM3 CDRT15 ZNF512 AC025263.3 MBL3P BTNL10P AC114737.3 GXYLT1P4 RP11-141C7.2 PSPC1P1 AF011889.5 TDH RP11-440I14.4 MRPS6P2
KRTAP5-2 AC213203.1 BP-2189O9.2 RPL23AP51 RP11-752G15.4 CRHBP ESRRAP2 RP4-614O4.11 CSPG4P13 PGA4 AC023908.1 TMED11P RP11-795F19.5 ENPP7P2 TSSK2 RP11-23J9.6 DEFB109A PFN1P3 RP11-1223D19.1 RP11-576N17.3 PGAM2 VPS11 AC005822.1 REP15 RP4-777O23.3
RP11-340E6.1 FAM91A3P AC243587.1 HMGN2P5 ENPP7P14 RP11-697N18.3 ULK4P2 RP11-454P7.3 RNASE7 CTC-527H23.1 RP11-505K9.4 IRF5P1 RP11-235D19.4 MYO1H BPIFA4P PARGP1 FOXS1 WASHC2FP RP11-342A23.1 PTCHD3P1 ZDHHC4P1 CTB-161M19.2 GJA9 RP3-465N24.5 RP11-815J4.6
